# xylulose biosynthetic process

Organism: Saccharomyces cerevisiae S288C
Source: Gene Ontology annotations
Aspect: biological process
Evidence codes: IDA direct assay

The chemical reactions and pathways resulting in the formation of xylulose, the ketopentose threo-2-pentulose.

Genes annotated directly (1):
- XYL2 (D-xylulose reductase XYL2): involved in, IDA PMID:10486580

Identifier: GO:0005999
Synonyms: xylulose anabolism; xylulose biosynthesis; xylulose formation; xylulose synthesis
Parent terms: is a xylulose metabolic process; is a pentose biosynthetic process
